# ZNF705A (zinc finger protein 705A)

Organism: Homo sapiens
Source: ChEA3 tissue library, innate immunity
Content: genes co-expressed with the factor in samples of this tissue

Co-expressed genes (300):
RP11-15E1.6, LY6G6F, CNN2P2, OR4A46P, MKRN6P, OR2G3, RP11-344N17.13, MRPS21P2, RP11-552J9.14, RP11-57A24.2, LARP7P4, CSN1S2AP, MRGPRE, RP11-508N12.3, RP11-44K6.5, FGFR3P5, RP11-208G20.3, RP11-346C16.6, RP5-1003J2.4, RP11-347C12.12, COX7BP2, BOLA2P3, RP11-578F21.3, RP11-621H8.1, OCM,
MTND1P35, ANKRD55, AC093166.1, RPL7P29, CTC-412M14.5, ZNF613, RP11-57G10.1, KRT18P5, ADAM1A, XIRP2, MYO1H, CCR9, RP11-59O2.1, RP11-30L15.4, RS1, RPL7P31, RPL6P7, RP11-403F21.4, RP11-927P21.12, SEPTIN7P6, PDLIM1P1, DUX4L34, RP11-494K3.2, ZNF541, PIK3R6,
PRELID1P3, RPL7P52, RPS17P13, PCDHB19P, RP11-457K10.2, FP325317.1, PMPCAP1, DCLRE1CP1, AKR1B1P7, POU5F1P3, RP11-527L4.9, CCDC190, RP1-179N16.3, AC073464.7, SAP18P3, RP11-449H3.1, NIFKP3, RP11-164H5.1, AAAS, RP11-381O7.3, AC105402.3, FTLP14, RPL23AP11, RP11-501C14.7, ATP5PBP1,
RPS23P6, ADAMTS13, HLA-DQB2, RP11-467L19.8, S100B, CYP4F29P, GUSBP4, RP11-5N19.3, YIPF7, RP11-313M3.1, RPL35AP32, RP11-972K6.1, RP11-126F18.2, RDH8, ANKRD20A2P, KATNBL1P6, RP11-170M17.2, RP11-21G15.1, FCF1P2, FAM221B, RP11-392E22.5, LGALS9C, FAM110A, RCC2P7, GPR174,
RPL12P16, C19orf33, TPO, FAM53A, DSCR8, GBA1LP, SMPDL3B, BTF3P5, RPL23AP32, ANKRD20A1, RP11-208G20.2, ZNF433, GSTA9P, AC138649.1, NDRG2, CYP4F25P, ALPP, NIP7P3, RP11-236F9.2, TASP1, CCR6, SULT6B1, HORMAD1, SMIM18, RP11-407P15.1,
RP11-259P15.4, ST6GALNAC1, TNRC18P3, RRH, LDHAP2, GPR82, PMS2P6, CTD-2245F17.3, ZP2, RDM1, ZNF564, STAB2, ZFYVE27, TIPE2, INPP4B, ASCL4, SPACA9, RP4-814D15.2, RPS2P28, OAZ2, PIGS, MPP3, AC254944.1, AC024937.2, RP11-228M15.1,
KARS1P1, FUNDC2P4, LGALS9B, RP11-288G3.4, RP11-574E24.3, CLEC4A, LTB, MTCO2P11, GNGT2, HNRNPA1P71, ZNF234, RPL23AP25, HNRNPA1P10, PDZD9, CYP4F32P, TYRO3P, PSG6, KRT18P59, ZDHHC1, RP11-339A7.1, CLDN19, TIGD2, ZNF346, REXO1L6P, ABC7-42391500H16.4,
ACTG1P10, OSGEP, CARM1LP, H2AZP1, SOD1P3, RP11-77K12.5, RP1-27O5.3, WI2-89927D4.1, KRT18P57, LSMEM2, CCDC77, NECAB3, AC243687.1, CTD-2377D24.2, TPM3P8, SPMIP8, RP11-637O19.3, TMEM198, PKIB, AC013404.1, FBXO8, ZSCAN32, KB-226F1.4, TMEM232, CENPBD1P,
CAMKMT, LA16C-306E5.2, ZNF586, SLC38A4, TSEN2, EDDM3A, STXBP5, CLRN1, CTC-493P15.2, SPATA24, XXYAC-YRM2136_A.2, CLPB, NME8, SMG1P5, RPS2P48, CTD-2021A8.3, RP11-460I13.6, VN1R2, AC109631.1, RGS14, TMEM177, ALOX12P1, CD209, DUOX2, MCCC1,
ONECUT1, RPL21P1, C11orf65, ZNF707, DUOX1, DAXX, CCL18, AL109927.1, ZSCAN2, PRIMPOL, CX3CR1, AC010733.5, HLA-DOB, AL513122.2, ACTG1P24, MON1A, CYP4F35P, NBR2, TESMIN, RP11-256K7.1, ANKRD20A7P, EEF2KMT, RP11-97N10.1, PRSS8, NUP210L,
RP11-486M3.3, CCL23, PIGG, MAOB, GCSHP4, ZNF175, F8A2, RP11-136C24.3, HLA-DRB1, RP11-618N24.1, SLC25A48, CYSLTR2, ERICH6, GSKIP, HLA-DPA1, FTCDNL1, RP11-79L9.2, LLNLF-173C4.1, DDX53, NAP1L4P1, LGALS4, GASK1A, RPS12P23, ATG5, CTSC,
SPINK2, CCL13, AC004967.7, TSTD3P, ZNF574, RP6-159A1.2, FAM185BP, CTR9, CTTNBP2, SIRAL1, CLEC4G, MYZAP, OR4A49P, DHRS2, HLA-DRA, POLE3, BTN2A2, GPX6, WDR45BP1, DENND10, PTPRQ, PDCD1LG2, MOSPD2, FOXRED2, IL22RA2
